Organism: Homo sapiens
Source: Gene Ontology annotations
Aspect: biological process
Evidence codes: NAS non-traceable author statement

Genes annotated directly (4):
- A1CF (APOBEC1 complementation factor): involved in, NAS PMID:21496894
- APOBEC1 (apolipoprotein B mRNA editing enzyme catalytic subunit 1): involved in, NAS PMID:21496894
- HNRNPAB (heterogeneous nuclear ribonucleoprotein A/B): involved in, NAS PMID:21496894
- SYNCRIP (synaptotagmin binding cytoplasmic RNA interacting protein): involved in, NAS PMID:21496894

Complexes and other annotated entities (1):
- C-to-U editosome complex: involved in, NAS PMID:21496894

Further genes annotated to more specific terms (1):
- TDG (thymine DNA glycosylase)

GO term: chromosomal 5-methylcytosine DNA demethylation pathway
A process that chemically modifies 5-methylcytosine (5meC) to make it a substrate for the base excision repair pathway, which then restores the unmodified cytosine.
Identifier: GO:0141166
Parent terms: is a DNA metabolic process
Child terms with annotated genes: chromosomal 5-methylcytosine DNA demethylation, oxidation pathway (1)
